Organism: Danio rerio
Source: Gene Ontology annotations
Aspect: molecular function
Evidence codes: IDA direct assay

Genes annotated directly (1):
- caspb (caspase b): enables, IDA (has input gsdmeb) PMID:32111733

Further genes annotated to more specific terms (9):
ahcy, ank2b, bace2, ddi2, hm13, psen1, psen2, sppl2a, sppl2b

GO term: aspartic-type peptidase activity
Catalysis of the hydrolysis of peptide bonds in a polypeptide chain by a mechanism in which a water molecule bound by the side chains of aspartic residues at the active center acts as a nucleophile.
Identifier: GO:0070001
Parent terms: is a peptidase activity
Child terms with annotated genes: aspartic-type endopeptidase activity (9)
